PFOCR Pathway Figure Associations 2024
Organism: Homo sapiens
Source: Harmonizome
Sets of genes/proteins extracted from pathway figures in research publications using optical character recognition, updated for 2024

## PMC2990976__F2
TNFA signaling pathways to NFKB activation (Pathway Figure Optical Character Recognition, )
Genes: TAB1, TAB2, TRADD, TRAF2

## PMC2375563__F1
Muscle growth: no IGFs, ands, or buts (Pathway Figure Optical Character Recognition, )
Genes: EIF4E, MTOR, MYC, RHEB, TSC2

## PMC22365__F5
Evolutionary conservation of the DNA damage and the replication checkpoints (Pathway Figure Optical Character Recognition, )
Genes: ATM, ATR, CDS1

## PMC10299161__F4
Oxidative stress promotes the activation of programmed cell death initiated by intrinsic apoptotic signaling in the mitochondria or extrinsic apoptotic signaling by death receptor pathways in CRC cells (Pathway Figure Optical Character Recognition, )
Genes: BAD, BAX, BID

## PMC10533267__F7
sNASP Mutation Aggravates to the TLR4-Mediated Inflammation in SLE by TAK1 Pathway (Pathway Figure Optical Character Recognition, )
Genes: IRF3, TBK1, TNF, TRAF3, TRAF6

## PMC10932453__F3
Immune response of the tracheal mucosa to M (Pathway Figure Optical Character Recognition, )
Genes: APC, CCL13, IFNG, STAT4, TLR4

## PMC2610259__F1
Chronic colon colitis model (Pathway Figure Optical Character Recognition, )
Genes: KEAP1, MAF, NQO1, SFN

## PMC10295928__F6
MiRNA-assisted immunotherapy (Pathway Figure Optical Character Recognition, )
Genes: CCL4, JAK1, JAK2, PTEN, ZEB1

## PMC10499775__F1
Illustration of the Fas-FasL pathway (Pathway Figure Optical Character Recognition, )
Genes: CASP10, CASP8, FADD, FAS, MTOR

## PMC3149150__F2
Regulation of STEP phosphorylation (Pathway Figure Optical Character Recognition, )
Genes: ERBB4, FYN, NRG1

## PMC1993861__F7
Model summarizing the hypothesis on narciclasine-mediated apoptosis (Pathway Figure Optical Character Recognition, )
Genes: BAX, BID, FADD, FAS

## PMC2657775__F7
Enrichment of TGF-beta signaling pathway (Pathway Figure Optical Character Recognition, )
Genes: DAXX, IFNG, NODAL, RHOA, SMAD2, SMAD4

## PMC2575629__F3
Alternative pathway of NFKB activation (Pathway Figure Optical Character Recognition, )
Genes: CD40, LTBR, REL, TRAF3

## PMC10673274__F1
Sites of cellular PPi formation and details of galactose metabolism (Pathway Figure Optical Character Recognition, )
Genes: GALE, GALM, GALT, PPA1, PPA2, UGP2

## PMC1839891__F1
Systems biology by the rules: hybrid intelligent systems for pathway modeling and discovery (Pathway Figure Optical Character Recognition, )
Genes: GLI1, GLI2, SHH, SMO

## PMC2136409__F7
Genetic and epigenetic mechanisms of gene regulation during lens development (Pathway Figure Optical Character Recognition, )
Genes: FGF1, FGF2, FGF8, GAB1, GRB2, MAF

## PMC2423434__F5
Dynamically asserted instances of interactions (Pathway Figure Optical Character Recognition, )
Genes: APC, CYP3A4, DDI1, DDI2

## PMC11274826__F6
Osteopontin: A Key Multifaceted Regulator in Tumor Progression and Immunomodulation (Pathway Figure Optical Character Recognition, )
Genes: CD163, CD200, CDH2, CXCL9, FAP, NANOG

## PMC10749620__F2
NRF2 peptide with its seven Neh domains and their roles (Pathway Figure Optical Character Recognition, )
Genes: CUL3, KEAP1, MAF, RBX1, RXRA

## PMC10478265__F2
The cGAS-STING pathway in radiotherapy for non-small cell lung cancer (Pathway Figure Optical Character Recognition, )
Genes: CGAS, CXCL10, CXCL9, IRF3

## PMC11121563__F4
Non-Coding RNA as Biomarkers and Their Role in the Pathogenesis of Gastric Cancer—A Narrative Review (Pathway Figure Optical Character Recognition, )
Genes: BCL9, STIP1

## PMC1304643__F2
Probability flux distributions for human red blood cell (Pathway Figure Optical Character Recognition, )
Genes: ADA, ADO, GAPDH, KIN, TK2, TKT

## PMC10526378__F1
Angiogenesis in Lung Cancer: Understanding the Roles of Growth Factors (Pathway Figure Optical Character Recognition, )
Genes: EGFR, MTOR, STAT3

## PMC10093079__F7
Baicalein inhibits cancer cell progression by targeting P13K/FOXO pathways (Pathway Figure Optical Character Recognition, )
Genes: BAX, MTOR, PTEN

## PMC1779900__F6
Some signaling pathways that could mediate long-term changes in cellular plasticity as a function of sexual experience (Pathway Figure Optical Character Recognition, )
Genes: ARC, CDK5, FOS, GRB2, SHE

## PMC3225948__F7
Three arms of the unfolded protein response stress-responsive signaling pathway (Pathway Figure Optical Character Recognition, )
Genes: ATF4, ATF6, ELF2, XBP1

## PMC10758146__F1
Lithium exerts neuroprotective effects in ischemic stroke through multiple mechanisms (Pathway Figure Optical Character Recognition, )
Genes: BDNF, CTNNB1, MTOR, NLRP3

## PMC1828071__F3
Diagrammatic representation of insulin on growth factor signaling through the Ras-Raf, MEK-ERK signaling pathway with downstream effects on gene transcription through ERK translocation (Pathway Figure Optical Character Recognition, )
Genes: CRK, GRB10, GRB2

## PMC3045367__F1
Exploring the Evolutionary Relationship of Insulin Receptor Substrate Family Using Computational Biology (Pathway Figure Optical Character Recognition, )
Genes: AKT2, IRS1, IRS2, IRS4

## PMC11011033__F3
NDRGs in Breast Cancer: A Review and In Silico Analysis (Pathway Figure Optical Character Recognition, )
Genes: CDH1, EGFR, NDRG1, SGK1

